ABprppppp
Caenorhabditis elegans, WormBase anatomy annotations

embryonic cell

Identifier: WBbt:0005983
Parent terms: is a embryonic cell

Genes expressed here (7):
- egl-18 (Putative transcription factor egl-18): WBPaper00004833
- elt-6 (Transcription factor elt-6): WBPaper00040986; WBPaper00004833
- hcp-3 (Histone H3-like centromeric protein hcp-3): uncertain, WBPaper00005281
- hlh-2 (Helix-loop-helix protein hlh-2): WBPaper00002826
- mab-5 (Homeobox protein mab-5): WBPaper00001639
- pal-1 (Homeobox protein pal-1): WBPaper00040986; WBPaper00004499
- ten-1 (EGF-like domain-containing protein;Teneurin-1;Tox-GHH domain-containing protein): WBPaper00025239

Genes expressed here: WBPaper00040986 (29):
- moe-3 (CCCH-type zinc finger protein moe-3)
- hmg-1.2 (High mobility group protein 1.2)
- ceh-6 (Homeobox protein ceh-6)
- dpl-1 (Transcription factor dpl-1)
- nhr-67 (Nuclear hormone receptor family member nhr-67)
- nfyb-1 (Nuclear transcription factor Y subunit nfyb-1)
- eor-1 (C2H2-type domain-containing protein;Zinc finger protein)
- ceh-41 (Homeobox domain-containing protein)
- C50F7.5 (Basic proline-rich protein)
- sup-37 (C2H2-type domain-containing protein)
- C25D7.10 (TPT domain-containing protein)
- swsn-7 (ARID domain-containing protein;SWI/SNF chromatin remodeling complex subunit swsn-7)
- egl-27 (Egg-laying defective protein 27;GATA-type domain-containing protein)
- ceh-43 (Homeobox domain-containing protein;Homeobox protein ceh-43)
- fkh-4 (Forkhead box protein fkh-4)
- saeg-2 (Suppressor of activated egl-4 protein 2)
- cdc-5L (Cell division cycle 5-like protein)
- gadr-1 (pseudo)
- dhhc-10 (Palmitoyltransferase)
- ceh-36 (Homeobox protein ceh-36)
- myrf-2 (Myelin regulatory factor homolog 2, N-terminal)
- ceh-21 (Homeobox protein ceh-21)
- eef-1A.1 (Elongation factor 1-alpha)
- mir-57 (ncRNA)
- lin-26 (Transcription factor lin-26)
- pbrm-1 (Bromo domain-containing protein;HMG box domain-containing protein)
- cep-1 (Transcription factor cep-1)
- sma-9 (Transcription factor sma-9)
- cnd-1 (Neurogenic differentiation factor 1)
